PMC9088131-13073 2022 1051 MOESM2 ESM.xlsx-Dura Fibro PC-GO BP Negative Regulation Of Apoptotic Process Ex MYC CCL2 FN1 MYC
Homo sapiens, Enrichr library Rummagene transcription factors

Study: PMC9088131
Set type: gene sets mined from supplementary tables of open-access papers
Resource: https://rummagene.com/

Genes (14):
BAG3, BCL3, CCL2, CRYAB, CXCL1, CXCL2, CXCL3, FN1, FST, GADD45A, GEM, HBEGF, IER3, VIM
